PMC5542476-pone.0182294.s001.xlsx-S1-K-Supplementary Table K Dys-regulation Of The 20 Genes In SLE And KD For Different Genders AR
Homo sapiens, Enrichr library Rummagene transcription factors

Study: PMC5542476
Set type: gene sets mined from supplementary tables of open-access papers
Resource: https://rummagene.com/

Genes (21):
ANXA3, RSAD2, IFI27L1, IFI44, IFI44L, LCN2, HPR, IFI27, IFITM3, IFITM2, TLR5, ARG1, HP, LY6E, ISG15, IFI27L2, IFIT3, FCGR1A, MMP9, IL18R1, FCGR1BP
